GO0016311 dephosphorylation
Homo sapiens, miEAA, miRWalk GO mature

microRNAs (12):
hsa-miR-10b-5p, hsa-miR-124-3p, hsa-miR-145-5p, hsa-miR-192-5p, hsa-miR-23b-3p, hsa-miR-26b-5p, hsa-miR-30a-5p, hsa-miR-320a-3p, hsa-miR-335-5p, hsa-miR-377-3p, hsa-miR-484, hsa-miR-99a-5p
